Organism: Homo sapiens
Source: ChEA3 tissue library, all tissues
Content: genes co-expressed with the factor in samples of this tissue

Co-expressed genes (300):
C18orf63, ARB2BP, SLC25A31, DMRTC2, SPATA22, SPO11, DDX4, AC004381.6, RAD51AP2, SPATA31A5, TSPYL6, SMC1B, STK31, HERC5, PHF8, DCAF4L1, ALG13, SOX30, SYCP1, INCA1, FKBP6, RAD21L1, TEX13D, TRIM42, HORMAD2,
MAJIN, TCP11, AKAP4, BNC1, CHCT1, CRISP2, TPD52L3, USP6, AXDND1, HSFY1P1, C21orf140, FSCB, TDRD9, C2orf78, SPATA31A1, ZCWPW1, SOFU1, UBQLN3, RP11-98J23.1, CCDC73, MS4A14, CH507-216K13.1, RP11-527L4.9, DMRTB1, RP11-249L12.1,
U51561.1, MEIOC, MORC1, RP11-384K6.6, RP11-266L9.3, SPATA31C1, DZIP3, SLC6A10P, PGK2, CALR3, OR7E104P, C14orf39, LRTM3, MAEL, PRM2, RP1-203P18.1, SYCP3, SPPL2C, LRRC74A, TDRD10, RGS22, ACSBG2, C3orf22, TPPP2, SPATA31C2,
ODF1, GTF2IP12, CTAGE1, SSMEM1, C9orf50, HSPA1L, TEX55, GTSF1L, SPATA31D5P, TEX44, TBC1D3F, UBE2U, SMCP, RP13-254B10.1, RP11-24M17.5, DUSP21, TDRD5, IRGC, TOPAZ1, RP11-1109M24.13, SYCE1, PRM1, KIF2B, HOMER2P1, SPATA31A3,
CABS1, TBC1D28, PAN2, CTA-246H3.8, SPATA31D1, HMGB4, TEX56P, SHCBP1L, CAMSAP1, SLC4A9, BPIFA3, TBATA, MEIKIN, DRICH1, TXNDC2, PSMA8, COX8C, AC130709.1, TRAPPC8, RP11-848G14.5, OR11K1P, CCDC172, TRMT5, ZNF318, ZIM2,
RNF148, KASH5, RP11-603B24.2, TDRD15, ACTL7A, PTK2, SPATA3, CCDC188, ZNRF4, PHF7, C11orf42, PARP6, SMKR1, SPATA31A6, SPATA31E1, LRRC37A6P, SPATC1, RGPD3, CIMAP1D, RP11-1379J22.7, TSSK6, TMCO2, LRRC37A12P, NUP210L, TSKS,
SPATA31F2P, DNAJB8, EIF4BP8, RP11-613H2.1, C16orf78, CTC-441N14.4, C20orf173, JADE3, HOXD1, RNF133, RP11-526D8.7, PRNT, RIBC2, SYCP2, UBQLNL, DBIL5P, SPATA31F1, SPMIP4, DNAJB7, TMCO5B, SPDYA, RP4-816N1.8, RP5-1042K10.12, STAG3, RP11-566K19.5,
SPEM2, HSFY2, ANKRD7, NSUN4, SPACA4, RP11-91K8.4, RP11-360D2.1, TDRD6, RNF151, RP11-114H24.2, CAPZA3, H1-7, RP11-798K23.3, AKNAD1, TMEM191A, ZDHHC20P1, DAZL, GARIN3, GARIN1B, KCNV2, TSSK2, FNDC8, RP11-162O14.1, RP11-162O14.2, CPAP,
CCDC54, HORMAD1, SRRM5, ACTL7B, MATR3, UBL4B, NKX2-4, GTF2IP20, ZNF311, RP11-404K5.2, ACKR5, LRRC37A3, ASB12, OR2H1, BOD1L2, TEX14, TNP1, SPZ1, RNASEH1P2, RP11-34P13.15, RP11-486O13.5, GOLGA8T, ACTRT2, GARIN6, C10orf62,
RBMXL2, TBC1D3P1, TTLL8, GOLGA6D, CTD-2301A4.1, GIGYF2, MARCHF10, PRSS54, EIF4G3, SPANXN1, PAGE2B, C5orf47, DNAJC4, GOLGA6B, LELP1, ADAM6, RNASE11, MROH5, TEX12, DCDC2C, ANO2, TEKT5, UBE2Q1, RP11-582E3.4, NEFHP1,
TSSK3, LMNTD2, GOLGA8O, GOLGA6L2, PRM3, ETNK2, PLEKHG4, RP11-457D20.2, PPP1R2C, GOLGA6L17P, GPR18, TSPAN16, RP11-505K9.4, GARIN5B, TRMT1L, EVX1, SUMO1P1, KTI12, FAM209B, CCDC87, TBC1D3B, MOV10L1, RP11-726G1.1, ZDHHC19, HSFY1,
TESMIN, ALMS1, TMEM31, SPEM1, HDAC6, OR7E156P, PRR30, IQCB1, ANKRD26P1, HDGFL1, NPIPB7, FAM187B, FAM153A, GOLGA6L7, VCX3B, KRT18P55, PRSS37, CDK11A, GOLGA6L22, CCDC196, NPHS2, PCSK4, GOLGA6A, RP11-402G3.5, CABYR

Transcription factor: ZNF541 (zinc finger protein 541)
